myosin phosphatase activity
Canis lupus familiaris, Gene Ontology annotations

Catalysis of the reaction: phosphomyosin + H2O = myosin + phosphate.

Identifier: GO:0017018
Synonyms: myosin phosphatase, intrinsic catalyst activity
Parent terms: is a protein serine/threonine phosphatase activity
Aspect: molecular function
Evidence codes: ISS sequence or structural similarity

Genes annotated directly (1):
- PPP1CB (protein phosphatase 1 catalytic subunit beta): enables, ISS
